# tetrapyrrole biosynthetic process

Organism: Escherichia coli K-12
Source: Gene Ontology annotations
Aspect: biological process
Evidence codes: IEA electronic annotation; IMP mutant phenotype

The chemical reactions and pathways leading to the formation of tetrapyrroles, natural pigments containing four pyrrole rings joined by one-carbon units linking position 2 of one pyrrole ring to position 5 of the next.

Genes annotated directly (1):
- hemC (hydroxymethylbilane synthase): acts upstream of or within, IMP PMID:379277 | involved in, IEA

Genes annotated directly: involved in, IEA (4):
hemB, hemL, hemD, hemA

Further genes annotated to more specific terms (16):
btuR, cobC, cobS, cobT, cobU, cyoE, cysG, eutT, hemE, hemF, hemG, hemH, hemN, hemW, purC, yfdG

Identifier: GO:0033014
Synonyms: tetrapyrrole anabolism; tetrapyrrole biosynthesis; tetrapyrrole formation; tetrapyrrole synthesis
Parent terms: is a biosynthetic process; is a tetrapyrrole metabolic process
Child terms with annotated genes: porphyrin-containing compound biosynthetic process (12); cobalamin biosynthetic process (8)
